Organism: Mus musculus
Source: miEAA, GO Annotations indirect mature

microRNAs (8):
- mmu-miR-206-3p
- mmu-miR-29b-1-5p
- mmu-miR-1a-3p
- mmu-miR-488-3p
- mmu-miR-17-5p
- mmu-miR-140-3p
- mmu-miR-9-5p
- mmu-miR-471-3p

microRNA set: mercury ion binding (GO:0045340)
